GOBP_NEGATIVE_REGULATION_OF_TRANSLATIONAL_INITIATION
Mus musculus, MSigDB 2026.2.Mm, GO biological process

negative regulation of translational initiation

Exact source: GO:0045947

Members (47):
Ago2, Akt1, Akt1s1, Atxn3, Bank1, Bc1, Caprin1, Depdc5, Eif2ak4, Eif2s1, Eif4e2, Eif4ebp1, Eif4ebp2, Eif4ebp3, Epha4, Fmr1, Gigyf1, Gigyf2, Gpr155, Hhex, Lamtor1, Larp1, Mtor, Nprl2, Ogt,
Paip2, Paip2b, Pml, Prkaa1, Prkaa2, Prmt1, Rara, Rbm4, Rheb, Rnf152, Rpl13a, Rptor, Rraga, Rragc, Samtor, Scrib, Tpr, Tsc2, Usp4, Wdr24, Ywhag, Zfp598
